GO term: cell differentiation
Species: Arabidopsis thaliana
Database: Gene Ontology annotations
Description: The cellular developmental process in which a relatively unspecialized cell, e.g. embryonic or regenerative cell, acquires specialized structural and/or functional features that characterize a specific cell. Differentiation includes the processes involved in commitment of a cell to a specific fate and its subsequent development to the mature state.
Identifier: GO:0030154
Parent terms: is a cellular developmental process
Child terms with annotated genes: antipodal cell differentiation (3); embryo sac central cell differentiation (32); embryo sac egg cell differentiation (4); trichome differentiation (83); generative cell differentiation (3); endodermal cell differentiation (3); cell fate commitment (85); pollen sperm cell differentiation (36); cell development (302); sporocyte differentiation (5); anther wall tapetum cell differentiation (3); stem cell differentiation (5); sieve element differentiation (5); plant epidermal cell differentiation (213); tracheary element differentiation (17)
Aspect: biological process
Further genes annotated only to more specific terms: 578
Evidence codes: IBA biological aspect of ancestor; IDA direct assay; IEA electronic annotation; IEP expression pattern; IGI genetic interaction; IMP mutant phenotype; ISS sequence or structural similarity; TAS traceable author statement

Genes annotated directly (42):
- AGO1 (Stabilizer of iron transporter SufD / Polynucleotidyl transferase): involved in, IGI with AGO10 PMID:18653559
- AP2 (Integrase-type DNA-binding superfamily protein): acts upstream of or within, TAS PMID:7919989
- AT5G26760 (RNA polymerase II subunit B1 CTD phosphatase RPAP2-like protein): acts upstream of or within, IMP PMID:28223441
- AT5G61510 (GroES-like zinc-binding alcohol dehydrogenase family protein): acts upstream of or within, IEP PMID:8069107
- ATML1 (Homeobox-leucine zipper family protein / lipid-binding START domain-containing protein): acts upstream of positive effect, IMP PMID:25564655 | involved in, IEA
- BRX (DZC (Disease resistance/zinc finger/chromosome condensation-like region) domain containing protein): involved in, IMP PMID:23569225
- CDKD1;1 (cyclin-dependent kinase D1;1): acts upstream of or within, TAS PMID:16024551
- CLV1 (Leucine-rich receptor-like protein kinase family protein): acts upstream of or within, IMP PMID:10080719
- CLV3 (CLAVATA3): acts upstream of or within, IMP PMID:10915624
- CPC (Homeodomain-like superfamily protein): acts upstream of or within, TAS PMID:9262483 | involved in, IBA
- HAM1: acts upstream of or within, IMP PMID:21173022
- HAM2: acts upstream of or within, IMP PMID:21173022
- HAM3 (GRAS family transcription factor): acts upstream of or within, IMP PMID:21173022
- HAM4 (GRAS family transcription factor): acts upstream of or within, IMP PMID:21173022
- HBT (CDC27 family protein): acts upstream of or within, IMP PMID:12368267
- HDG1 (homeodomain GLABROUS 1): acts upstream of positive effect, IMP PMID:25564655 | involved in, IBA; IEA
- HDG11 (homeodomain GLABROUS 11): acts upstream of positive effect, IMP PMID:25564655 | involved in, IBA; IEA
- HDG12 (homeodomain GLABROUS 12): acts upstream of positive effect, IMP PMID:25564655 | involved in, IBA; IEA
- HDG3 (homeodomain GLABROUS 3): acts upstream of positive effect, IMP PMID:25564655 | involved in, IBA
- HDG7 (homeodomain GLABROUS 7): acts upstream of positive effect, IMP PMID:25564655 | involved in, IBA
- IYO (RPAP1-like, carboxy-terminal protein): acts upstream of or within, IMP PMID:21620701 | involved in, IBA
- KOB1 (elongation defective 1 protein / ELD1 protein): involved in, IMP PMID:10859181
- MYB36 (myb domain protein 36): acts upstream of or within, IMP PMID:26124109 | involved in, IBA
- NAP1;1 (nucleosome assembly protein1;1): involved in, IMP PMID:17041028
- PAS1 (FKBP-type peptidyl-prolyl cis-trans isomerase family protein): acts upstream of or within, IMP PMID:9449673
- PAS2 (Protein-tyrosine phosphatase-like, PTPLA): acts upstream of or within, IMP PMID:9449673
- PDF2: acts upstream of positive effect, IMP PMID:25564655 | involved in, IEA
- PSK2 (phytosulfokine 2 precursor): acts upstream of or within, ISS PMID:11706167
- PSK4 (phytosulfokine 4 precursor): acts upstream of or within, ISS PMID:11706167
- PSK5 (phytosulfokine 5 precursor): acts upstream of or within, ISS PMID:11706167
- PSK6 (phytosulfokine 6 precursor): acts upstream of or within, ISS PMID:11706167
- RBR1 (retinoblastoma-related 1): involved in, IMP PMID:18976913; IMP PMID:20525851; IBA
- REV (Homeobox-leucine zipper family protein / lipid-binding START domain-containing protein): acts upstream of or within, IMP PMID:10559440
- RGF1 (root meristem growth factor 1): involved in, IDA PMID:20798316; IBA
- RGF2 (root meristem growth factor-like protein): involved in, IDA PMID:20798316; IBA
- RGF3 (root meristem growth factor): involved in, IDA PMID:20798316; IBA
- RGF4 (root meristem growth factor-like protein): involved in, IDA PMID:20798316
- RGF5 (root meristem growth factor): involved in, IDA PMID:20798316
- RGF6 (root meristem growth factor): involved in, IDA PMID:20798316
- RGF7 (root meristem growth factor-like protein): involved in, IDA PMID:20798316
- RGF9 (root meristem growth factor): involved in, IDA PMID:20798316
- RHM1 (rhamnose biosynthesis 1): involved in, IMP PMID:16815954

Genes annotated directly: involved in, IBA (41):
MYB5, SK41, GATA5, GATA7, SK 11, SKdZeta, TT2, BIN2, BME3, GATA3, MYBL2, GATA6, GATA2, GATA13, GATA11, GATA29, GSK1, SK13, ANL2, AT4G26920, ETC1, SK42, HDG8, SK32, GATA1,
GATA9, HDG10, GATA10, HB-7, MYB20, FWA, GATA14, CPL3, HDG4, GATA4, MYB82, AT3G61160, EYA, ATSK12, HDG9, GATA12

Genes annotated directly: involved in, IBA; IEA (5):
GL2 HDG2 MYB0 MYB23 MYB66

Genes annotated directly: involved in, IEA (4):
GTL1, AT1G76880, GT2, AT2G22942
